Carcinogenesis
Homo sapiens, Rat Genome Database disease ontology annotations

The origin, production or development of cancer through genotypic and phenotypic changes which upset the normal balance between cell proliferation and cell death. Carcinogenesis generally requires a constellation of steps, which may occur quickly or over a period of many years.

Identifier: DOID:9007702
Synonyms: Carcinogeneses; Oncogeneses; Oncogenesis; Tumorigeneses; Tumorigenesis
Parent terms: is a Neoplastic Processes
Child terms with annotated genes: Neoplastic Cell Transformation (160)
Evidence codes: EXP inferred from experiment; IMP mutant phenotype; ISO sequence orthology

Genes annotated directly (29):
- CUX1 (cut like homeobox 1): EXP from CTD PMID:24316979
- AKR1A1 (aldo-keto reductase family 1 member A1): EXP from CTD PMID:32805337
- DNMT1 (DNA methyltransferase 1): disease progression, ISO PMID:21163286
- CDKN2A (cyclin dependent kinase inhibitor 2A): EXP from CTD PMID:21526190
- SNORD50B (small nucleolar RNA, C/D box 50B): EXP from CTD PMID:26595770
- ERBB2 (erb-b2 receptor tyrosine kinase 2): EXP from CTD PMID:25221644
- TNFSF8 (TNF superfamily member 8): EXP from CTD PMID:11552987
- MALAT1 (metastasis associated lung adenocarcinoma transcript 1): EXP from CTD PMID:26735578
- ADPRH (ADP-ribosylarginine hydrolase): ISO PMID:21697277
- NFE2L2 (NFE2 like bZIP transcription factor 2): EXP from CTD PMID:29228771
- EPAS1 (endothelial PAS domain protein 1): EXP from CTD PMID:26735578
- POU5F1 (POU class 5 homeobox 1): EXP from CTD PMID:35506701
- MIR203A (microRNA 203a): EXP from CTD PMID:23968727
- KRAS (KRas proto-oncogene, GTPase): EXP from CTD PMID:26595770
- DNMT3A (DNA methyltransferase 3 alpha): disease progression, ISO PMID:21163286
- GATA3 (GATA binding protein 3): EXP from CTD PMID:35115686
- CAV1 (caveolin 1): EXP from CTD PMID:29247004
- MAP3K8 (mitogen-activated protein kinase kinase kinase 8): IMP PMID:15287022; ISO PMID:23533274
- ISG15 (ISG15 ubiquitin like modifier): EXP from CTD PMID:35506701
- BRAF (B-Raf proto-oncogene, serine/threonine kinase): EXP from CTD PMID:24717435
- H19 (H19 imprinted maternally expressed transcript): EXP from CTD PMID:32739445
- MET (MET proto-oncogene, receptor tyrosine kinase): EXP from CTD PMID:32045588
- SNORD50A (small nucleolar RNA, C/D box 50A): EXP from CTD PMID:26595770
- SPARC (secreted protein acidic and cysteine rich): EXP from CTD PMID:26783756
- MIR143 (microRNA 143): EXP from CTD PMID:28736328
- ABL1 (ABL proto-oncogene 1, non-receptor tyrosine kinase): EXP from CTD PMID:23968727
- SOX2 (SRY-box transcription factor 2): treatment, ISO PMID:37259369
- AKT1 (AKT serine/threonine kinase 1): EXP from CTD PMID:32045588
- PAFAH1B1 (platelet activating factor acetylhydrolase 1b regulatory subunit 1): EXP from CTD PMID:24487275

Further genes annotated to more specific terms (154):
MIR1469, MIR106A, ENO2, CHRNA9, EHMT2, IGF1R, ERRFI1, OCLN, NRG1, RAC1, EBF1, VIM, MIR654, MIR29A, TP53, BRCA1, MIR221, TSC22D1, CD34, GSK3B, AICDA, NFKB1, LIN28A, MIR638, HMOX1,
MIR200B, ZEB2, MIR205, MIR150, NOTCH1, CDKL2, EDN1, PARP1, NANOG, ESR2, MIR374B, WFDC21P, GIT1, CDH1, EZH2, MIR99B, CCND1, TCN2, MMP14, CTBP2, LOXL2, ZEB1, AKR1C3, SLC40A1, E4F1,
TNFAIP3, TGFB1, CCL18, ESR1, FN1, MIR92B, MDM2, IGBP1, MIR146A, IL6, FOS, NT5E, SNAI1, KRT19, AKR1C1, EIF3I, PROM1, CXCL8, ALK, MIR25, MIR21, PHGDH, MIR34B, SLC16A1, IRS1,
STAT3, MUC1, HRAS, SATB2, DUXAP10, SOD1, MIR1915, BCL2, MIR191, GCLC, KCND2, MIR190A, CYP2A13, MYCN, CTNNB1, BCR, JAK2, MYD88, SLC2A1, KRT15, APC, IL7R, POR, CAT, TP63,
KCNH2, MIR34C, VEGFA, HMGN1, PXN, MIR30D, WNT5A, PGBD5, CLDN1, PDCD4, NCF1, KRT14, RELA, MIR1246, HIF1A, ARL6IP5, ATF3, LIN28B, CTNND2, MIR1275, ACTG1, TLX1, SOD2, MAPK8, JUN,
MIR155, PHLPP1, CXCR4, AKR1C2, MITF, MIR185, PTK2, MIR320A, PIM1, EGF, MIRLET7C, SUV39H1, PTEN, SP1, MIR15B, MEG3, MYC, KRT5, LGALS3, PARG, ALDH1A1, NOS2, TFRC, IGF2BP1, FOXA1,
MIR877, MMP9, NSD2, FAM66C
